# L-cystine transmembrane transporter activity

Organism: Xenopus tropicalis
Source: Gene Ontology annotations
Aspect: molecular function
Evidence codes: IBA biological aspect of ancestor

Enables the transfer of L-cystine from one side of a membrane to the other.

Genes annotated directly (2):
- ctns (cystinosin, lysosomal cystine transporter): enables, IBA
- slc7a9 (solute carrier family 7 (amino acid transporter light chain, bo,+ system), member 9): enables, IBA

Identifier: GO:0015184
Parent terms: is a sulfur amino acid transmembrane transporter activity; is a L-amino acid transmembrane transporter activity; is a modified amino acid transmembrane transporter activity
